Organism: Bos taurus
Source: Gene Ontology annotations
Aspect: biological process
Evidence codes: IBA biological aspect of ancestor

Genes annotated directly (2):
- BBIP1 (BBSome interacting protein 1): involved in, IBA
- ARL13A (ADP ribosylation factor like GTPase 13A): involved in, IBA

GO term: receptor localization to non-motile cilium
A process in which a receptor is transported to, or maintained in, a location within a non-motile cilium.
Identifier: GO:0097500
Parent terms: is a protein localization to non-motile cilium; is a protein localization to ciliary membrane
